Organism: Homo sapiens
Source: ChEA3 tissue library, endocrine glands
Content: genes co-expressed with the factor in samples of this tissue

Co-expressed genes (300):
VPS13A, MAP3K4, PHF3, RP11-9J18.1, MDN1, ALMS1, MON2, CDK13, BIRC6, SMAD2, OMG, USP34, AC008072.1, BPTF, NF1, VPS13B, CEP192, FER, ZC3H14, USP9X, CCDC7, NCOR1, DDHD1, STK33, ZNF460,
CFAP69, PPP6R3, LCLAT1, PCM1, ZNF621, ZNF471, SCAF8, NOPCHAP1, RALGAPA1, MYO9A, TFPI, MYCBP2, ANKHD1, AC092881.1, CEP295, VPS13C, ZZZ3, USP25, DENND4C, DMXL1, CPLANE1, OTUD4P1, RPAP2, ANKAR, ZNF407,
ZNF782, HECTD4, N4BP2L2, SHPRH, ZNF678, DDX18P5, LARP4B, KMT2C, RIF1, FBXO15, CHD6, ULK4, SETX, FAT4, BDP1, SZT2, CEP350, ZBTB20, STARD8, BAZ2B, DYNC1H1, WDFY3, RNF169, KMT2A, KDM4C,
ERVW-1, RANBP2, TRAPPC10, KIAA0825, TAS2R13, SFT2D2, HERC1, VPS13D, RP11-162A12.3, NUP98, BRWD3, NIPBL, RIC1, AC003989.4, PBRM1, UBR3, ZNF510, CFLAR, ATXN1, DYRK1A, TEX9, RICTOR, REST, TAS2R30, SMG1P1,
ZNF250, HECTD1, USP24, EHMT1, HUWE1, FBXO42, TET2, SPEN, SMCHD1, YBX1P3, RBM33, ANKRD28, BLTP1, TNRC6B, SMG1P3, RP11-124L9.2, AC006994.1, AP000769.1, UGGT2, TOGARAM1, ERCC6, SMG1, TRPS1, CHD7, FAM228B,
TULP4, TASOR2, UBN2, KIAA1328, UTRN, DDX10P1, WAPL, FGD6, FRK, INTU, POTEC, B4GALNT2, REV1, RELCH, KRT18P57, UBE2CP1, NCOA2, RP11-532F6.2, ZXDC, DIDO1, RP5-1041C10.3, ARID1B, RP11-289A15.1, MPDZ, TRRAP,
EVI5, ATR, CCDC122, BTAF1, TIGD1, NOTCH2NLA, ZNF91, HTR1DP1, STARD9, RABGAP1, CTD-2339M3.1, UBR2, RP1-179N16.3, ATP1B1P1, ZNF772, SYNE2, N4BP2, QSER1, CLDN20, AHNAK, AC007790.4, ADAM32, RP11-17E4.1, CDK12, RP11-420K10.1,
ZNF507, FCF1P5, TCF12, PIK3C2A, PRR14L, GPR52, BNIP3P42, TMPPE, PRRC2C, RP11-631M21.7, SLC2A3P4, CAPN7, RP11-311B14.1, ATM, FAM13B, BRWD1, MDM4, ANKRD17, AVL9, AKAP13, CAPS2, TUT4, HECTD2, ERBIN, FSIP2,
INO80, SON, RP11-274B21.1, USP33, RP11-680L20.1, NBPF9, GOLGA4, AC019070.1, RP11-476C8.2, LCOR, CYP51A1P3, RGPD5, RPL17P17, ODF2L, TMEM14EP, USP32, ERC1, REL, ACOX3, AC007000.10, RPL12P20, LRBA, FNDC3B, TBC1D8, SP4,
INO80D, DOP1A, PCNX1, SETD5, METTL21AP1, MTR, DOCK5, TAS2R43, JMJD1C, ACAP2, MIPOL1, RPL17P3, RAB11FIP1P1, KANSL1, APOL4, RP11-16E23.4, SIK3, MACF1, GNL3L, SLC25A39P1, FRYL, TRIM33, DOCK11, SACK1B, CHD2,
RELL1, AKR1B15, MED13L, ZNF808, ATXN7, PEAK1, RALGAPB, RP11-793H13.12, ARFGEF1, RANBP17, USP47, PTPRS, MINDY4, KYNU, ROCK2, AC124312.1, PHIP, PIK3C3, TACC1, LRP6, SPG11, PIKFYVE, RP11-474L11.5, TCF20, RP11-749H20.3,
CENPC, SPATA6L, RALGAPA2, TENT2, RPSAP16, GPATCH2L, UBE3A, PCNX4, CEP70, NONOP2, GOLGB1, NOTCH2, ERCC6L2, TPH2, RP11-98J23.1, PRELID1P3, ZNF148, HIPK3, RP11-445J14.1, SCAF11, MSH3, AP002962.1, CCSER2, NBAS, RP11-508N12.3

Transcription factor: ZNF236 (zinc finger protein 236)
